# multiple mitochondrial dysfunctions syndrome 9B

Organism: Mus musculus
Source: Alliance of Genome Resources disease annotations
Evidence codes: IEA electronic annotation

A multiple mitochondrial dysfunctions syndrome characterized by optic atrophy and/or auditory neuropathy variably associated with developmental delay or regression, global hypotonia, pyramidal and cerebellar signs, and seizures that has material basis in homozygous or compound heterozygous mutation in the FDXR gene on chromosome 17q25.

Associated genes (1):
- Fdxr (ferredoxin reductase): implicated via orthology, IEA based on FDXR (Hsa)

Identifier: DOID:0070736
Synonyms: FDXR-RELATED OPTIC ATROPHY MITOCHONDRIAL DYSFUNCTION SYNDROME; MMDS9B
Parent terms: is a autosomal recessive disease; is a multiple mitochondrial dysfunctions syndrome
